# spinal cord motor neuron differentiation (GO:0021522)

Organism: Mus musculus
Source: miEAA, GO Annotations indirect mature

microRNAs (51):
- mmu-miR-126a-5p
- mmu-miR-3089-5p
- mmu-miR-324-3p
- mmu-miR-34b-5p
- mmu-miR-3073a-5p
- mmu-miR-1912-3p
- mmu-miR-686
- mmu-miR-3963
- mmu-miR-132-3p
- mmu-miR-181a-5p
- mmu-miR-3093-3p
- mmu-miR-344d-3p
- mmu-miR-466q
- mmu-miR-374b-5p
- mmu-miR-687
- mmu-miR-3102-3p
- mmu-miR-362-5p
- mmu-miR-433-3p
- mmu-miR-669a-3-3p
- mmu-miR-9-5p
- mmu-miR-339-5p
- mmu-miR-758-3p
- mmu-miR-124-5p
- mmu-miR-190a-5p
- mmu-miR-743b-5p
- mmu-miR-124-3p
- mmu-miR-3059-5p
- mmu-miR-541-5p
- mmu-miR-5126
- mmu-miR-669a-3p
- mmu-miR-369-3p
- mmu-miR-470-5p
- mmu-miR-29b-1-5p
- mmu-miR-136-5p
- mmu-miR-7b-5p
- mmu-miR-344e-3p
- mmu-miR-3473c
- mmu-miR-210-3p
- mmu-miR-669o-3p
- mmu-miR-494-3p
- mmu-miR-1264-3p
- mmu-miR-122-5p
- mmu-miR-3971
- mmu-miR-410-3p
- mmu-miR-692
- mmu-miR-30e-5p
- mmu-miR-15a-5p
- mmu-miR-875-3p
- mmu-miR-340-5p
- mmu-miR-17-5p
- mmu-miR-425-5p
